GO term: neuron projection guidance
Species: Homo sapiens
Database: Gene Ontology annotations
Description: The process in which the migration of a neuron projection is directed to a specific target site in response to a combination of attractive and repulsive cues.
Identifier: GO:0097485
Synonyms: neuron process guidance; neuron protrusion guidance; neuronal cell projection guidance
Parent terms: is a neuron projection development; part of neuron projection morphogenesis
Child terms with annotated genes: axon guidance (177); sympathetic neuron projection guidance (4)
Aspect: biological process
Evidence codes: IBA biological aspect of ancestor; IEA electronic annotation; ISS sequence or structural similarity

Genes annotated directly (4):
- ARHGAP35 (Rho GTPase activating protein 35): involved in, ISS; IEA
- EPHA4 (EPH receptor A4): involved in, ISS (occurs in cochlear ganglion); IEA
- PLXNA1 (plexin A1): involved in, IBA
- PLXNA3 (plexin A3): acts upstream of or within, ISS (occurs in retina)

Further genes annotated to more specific terms (174):
UNC5C, SEMA3B, CNTN4, EVL, NOTCH3, PTPRO, CXCL12, DCC, SMO, NEO1, RAC1, SEMA4F, PTPRH, ARHGEF40, CDK5R1, SEMA6B, SEMA4C, MYPN, SOS1, TENM3, SCN1B, GAP43, EFNA2, GLI2, SEMA4D,
SEMA3G, CNTN6, PTK7, ECE1, PGRMC1, FLRT3, SEMA6A, EFNB3, CYFIP2, EPHA6, SLIT1, SEMA3E, EPHA8, ENAH, WNT7B, VEGFA, NTRK1, NECTIN1, CNTN1, KLF7, BOC, SEMA5B, SIAH1, DAG1, GDNF,
SHH, NTN4, CNTN2, RIC1, SEMA3D, KIF5C, HMCN2, OTX2, EPHA5, CNTN5, VANGL2, TENM1, UNC5A, DSCAML1, SEMA7A, VASP, ROBO3, LGR6, EPHB3, ALCAM, FYN, SEMA3A, NOTCH2, BSG, NRP1,
ROBO2, UNC5B, EDN1, RYK, PTPRJ, FGF8, GFRA3, TRIO, EMB, KALRN, NTN3, PALLD, EPHB2, NPTN, TNR, NRXN1, EPHB1, SEMA6C, PLEKHG4B, NTN1, TENM4, RPS6KA5, ROBO1, BDNF, SEMA4A,
NRXN3, NRP2, POU4F2, TENM2, EPHA10, NFASC, EFNB2, SEMA5A, EDNRA, CHN1, IGSF9, EFNA1, ADAM17, KIAA1755, WNT5A, EFNB1, EFNA3, FEZ2, RAC3, LMO4, ROBO4, NFIB, LGI1, DRAXIN, PRKCQ,
NOTCH1, LHX9, OPHN1, SLIT3, NEXN, SEMA4B, PPP1R8, SLIT2, ARK2C, CDK5R2, PLEKHG4, EPHA7, NELL2, USP33, EPHA3, SEMA6D, L1CAM, DPYSL5, PTK2, RET, LHX1, SEMA3F, DSCAM, ANOS1, SEMA4G,
PTPRM, ARHGEF25, TUBB3, LYPLA2, CYFIP1, FZD3, UNC5D, NCAM1, EFNA4, NRCAM, MYCBP2, PTCH1, MYOT, APP, RELN, FEZ1, EFNA5, PLXNA4, CELSR3, PLA2G10, SEMA3C, EDN3, CSF1R, EPHB6
